# Single Ventricle Defect

Organism: Homo sapiens
Source: Harmonizome dataset DisGeNET Gene-Disease Associations
Set type: disease
Association: gene-disease associations curated from genetic association studies
Measurement: genetic association by data aggregation from genome-wide association and other genetic association studies

Genes (19):
TSACC RBM14-RBM4 GDF1 REN FGF10 SIX3 PDE5A EDN1 TP53INP1 DNASE1 RBM14 CACYBP APOE RFX4 NSDHL KANK2 STRA6 IL16 SOAT1

Link: https://www.disgenet.org/browser/0/1/0/C3274516
